Regulator (lncRNA or gene): SOX2-OT (SOX2 overlapping transcript)
Species: Homo sapiens
Database: LncTarD

Positively regulated targets (11):
- AKT2 (AKT serine/threonine kinase 2): Gastric cancer, ceRNA(miR-194-5p), cell proliferation(+);cell metastasis(+);cell invasion(+);cell migration(+);epithelial to mesenchymal transition(+); PMID 33294436
- CFL2 (cofilin 2): Prostate cancer, ceRNA(miR-369-3p), cell proliferation(+);cell cycle(+);apoptosis process(-);cell migration(+); Prostate cancer, ceRNA(miR-369-3p), cell proliferation(+);cell migration(+); PMID 31623830, 33294436
- EZH2 (enhancer of zeste 2 polycomb repressive complex 2 subunit): Lung cancer, cell proliferation(+); Laryngeal squamous cell carcinoma, epigenetic regulation, cancer progression(+); PMID 24927902, 30811870
- FOXP4 (forkhead box P4): Ewing's sarcoma, ceRNA(miR-363), cell proliferation(+);cell invasion(+);apoptosis process(-); Peripheral primitive neuroectodermal tumor, ceRNA(miR-363), cell proliferation(+);cell invasion(+);apoptosis process(-); Ewing's sarcoma, ceRNA(miR-363), cell proliferation(+);cell invasion(+); PMID 33294436, 31312393
- H3K27me3: Laryngeal squamous cell carcinoma, cancer progression(+); PMID 30811870
- HNRNPA2B1 (heterogeneous nuclear ribonucleoprotein A2/B1): Nasopharynx carcinoma, ceRNA(miR-146b-5p), cell proliferation(+);cell metastasis(+);apoptosis process(-); Nasopharynx carcinoma, ceRNA(miR-146b-5p), cell proliferation(+);cell migration(+);apoptosis process(-);cell cycle(+); PMID 33294436, 31099048
- MCL-1 isoform 2: Pheochromocytoma, ceRNA(miR-211), cell viability(+);cell migration(+);cell invasion(+);cell autophagy(-);apoptosis process(-); PMID 33294436
- SOX3 (SRY-box transcription factor 3): Malignant glioma, ceRNA(miR-194-5p, miR-122), cell proliferation(+);cell invasion(+);cell migration(+);apoptosis process(-); PMID 33294436
- SOX5 (SRY-box transcription factor 5): Colorectal cancer, ceRNA(miR-194-5p), cell proliferation(+);cell migration(+);cell invasion(+);tumorigenesis(+); PMID 33993197
- TGFBR1 (transforming growth factor beta receptor 1): Myocardial infarction, ceRNA(miR-27a-3p), cell proliferation(+);cell migration(+);cell invasion(+);apoptosis process(-); PMID 32528555
- ZEB2 (zinc finger E-box binding homeobox 2): Non-small cell lung cancer, ceRNA(miR-132), cell proliferation(+);cell migration(+);cell invasion(+);epithelial to mesenchymal transition(+); PMID 33294436

Negatively regulated targets (6):
- CCNB1 (cyclin B1): Lung cancer, cell proliferation(+); PMID 24927902
- TRAF6 (TNF receptor associated factor 6): Ischemic heart failure, ceRNA(miR-455-3p), cell proliferation(-);apoptosis process(-);inflammatory response(-); PMID 32350569
- CDK1 (cyclin dependent kinase 1): Lung cancer, cell proliferation(+); PMID 24927902
- miR-194-5p: Gastric cancer, sponge, cell proliferation(+);cell motility(+);epithelial to mesenchymal transition(+); PMID 30405772
- PTEN (phosphatase and tensin homolog): Cholangiocarcinoma, PI3K/AKT signaling pathway(+);cell proliferation(+);cell metastasis(+); Laryngeal squamous cell carcinoma, epigenetic regulation, cell proliferation(+);cell migration(+);cell invasion(+);apoptosis process(-);tumorigenesis(+); Laryngeal squamous cell carcinoma, cancer progression(+); PMID 30556855, 30811870
- MIR363 (microRNA 363): Peripheral primitive neuroectodermal tumor, sponge, cell proliferation(+);cell invasion(+);apoptosis process(-); PMID 31312393

Targets reported both ways (1):
- SOX2 (SRY-box transcription factor 2): Osteosarcoma, cell proliferation(+);cell motility(+); Pancreatic ductal adenocarcinoma, ceRNA(miR-200), epithelial to mesenchymal transition(+);cell stemness(+);cell invasion(+);cell metastasis(+); Lung cancer, prognosis(-);chemoresistance(+); Urinary bladder cancer, ceRNA(miR-200), cell metastasis(-);cell stemness(+); Pancreatic ductal adenocarcinoma, ceRNA(miR-200), cell proliferation(+);tumor growth(+); Esophagus squamous cell carcinoma, transcriptional regulation, cell metastasis(-);cell stemness(+); Septic cardiomyopathy, transcriptional regulation, mitochondrial function(-); Cancer, transcriptional regulation, cell proliferation(+);cell metastasis(+); Osteosarcoma, cell proliferation(+);cell migration(+);cell invasion(+);cell stemness(+); Cancer, cell proliferation(+); Cholangiocarcinoma, PI3K/AKT signaling pathway(+);cell proliferation(+);cell metastasis(+); Urinary bladder cancer, ceRNA(miR-200c), cell stemness(+); PMID 28960757, 31896067, 29643475, 33433063, 33294436, 30556855, 32019566
